Relations of Homo sapiens ZNF618 in curated interaction databases, through Pathway Commons

ZNF618 interacts with BRD3 (BioGRID) [PMID 31753913]; CSNK1A1 (IntAct/BioGRID) [PMID 23455922, 28514442, 32707033, 33961781]; CSNK1D (IntAct/BioGRID) [PMID 28514442, 32296183, 33961781]; CSNK1E (IntAct/BioGRID) [PMID 28514442, 32296183, 33961781]; CUL3 (BioGRID) [PMID 35563538]; DPPA3 (IntAct/BioGRID) [PMID 32296183]; ESR2 (BioGRID) [PMID 29509190]; FAM110D (BioGRID) [PMID 33961781]; G3BP2 (IntAct/BioGRID) [PMID 32296183]; GAN (BioGRID) [PMID 26460568]; GAPVD1 (BioGRID) [PMID 27129234]; HSPA8 (BioGRID) [PMID 27129234]; MID1 (IntAct/BioGRID) [PMID 32296183]; MOV10 (BioGRID) [PMID 22658674]; NTAQ1 (IntAct/BioGRID) [PMID 32296183]; NUBP1 (BioGRID) [PMID 33961781]; NXF1 (BioGRID) [PMID 22658674]; ODF2 (IntAct) [PMID 35709258]; PCNA (IntAct) [PMID 26030842]; PER2 (BioGRID) [PMID 33961781]; RIIAD1 (BioGRID) [PMID 32296183]; RNF123 (BioGRID) [PMID 29676528]; RNF4 (BioGRID) [PMID 33961781]; RPL11 (BioGRID) [PMID 27129234]; SNX24 (BioGRID) [PMID 33961781].
ZNF618 interacts with TBC1D13 (IntAct/BioGRID) [PMID 32296183]; UBE2I (BioGRID) [PMID 32296183]; UBL5 (IntAct/BioGRID) [PMID 32296183]; UHRF2 (BioGRID) [PMID 27129234]; VIRMA (BioGRID) [PMID 29507755]; YTHDC1 (BioGRID) [PMID 34048709]; ZNF576 (IntAct/BioGRID) [PMID 28514442, 33961781].